Ichthyosis with Erythrokeratoderma
Rattus norvegicus, Rat Genome Database disease ontology annotations

An autosomal dominant disorder of cornification characterized by abnormal desquamation in addition to erythematous hyperkeratotic plaques or patches. Caused by heterozygous mutation in the KLK11 gene on chromosome 19q13.

Identifier: DOID:9002915
Synonyms: ICHTHYOSIS AND ERYTHROKERATODERMA; IEKD
Parent terms: is a ichthyosis
Evidence codes: ISO sequence orthology

Genes annotated directly (1):
- Klk11 (kallikrein related-peptidase 11): ISO from ClinVar; ISO from OMIM
